nose disease
Homo sapiens, Harmonizome dataset GWASdb SNP-Disease Associations

Link: http://jjwanglab.org/gwasdb/gwasdb2/gwasdb2/go_trait/DOID:2825
Set type: disease
Association: gene-disease associations by manual GWAS curation
Measurement: genetic association by data aggregation from genome-wide association and other genetic association studies

Genes (8):
- ENTPD6 (ectonucleoside triphosphate diphosphohydrolase 6)
- CLEC16A (C-type lectin domain containing 16A)
- IL2 (interleukin 2)
- EPS15 (epidermal growth factor receptor pathway substrate 15)
- GLI3 (GLI family zinc finger 3)
- DNAH5 (dynein axonemal heavy chain 5)
- ABL2 (ABL proto-oncogene 2, non-receptor tyrosine kinase)
- TSLP (thymic stromal lymphopoietin)
